# positive regulation of developmental process (GO:0051094)

Organism: Drosophila melanogaster
Source: FlyEnrichr library GO Biological Process 2018
Set type: genes annotated to a Gene Ontology biological process

Genes (27):
abd-A, cv, dpp, Drp1, Fis1, gbb, hth, Jra, Marf, Mul1, Myc, Opa1, park, Pgam5, Pgam5-2, PICK1, pico, Pink1, Sar1, scny, Sec23, Sec24CD, tkv, tsh, Ubx,
Usp2, Zyx
